GO term: prolactin-releasing peptide receptor binding
Species: Homo sapiens
Database: Gene Ontology annotations
Description: Binding to a prolactin-releasing peptide receptor.
Identifier: GO:0031861
Parent terms: is a neuropeptide receptor binding
Aspect: molecular function
Evidence codes: IBA biological aspect of ancestor; IEA electronic annotation

Genes annotated directly (1):
- PRLH (prolactin releasing hormone): enables, IBA; IEA
